Organism: Caenorhabditis elegans
Source: WormEnrichr library GO Molecular Function GeneRIF Predicted zscore
Set type: genes predicted for the term from their co-expression with genes already linked to it

Genes (200):
ani-2, aptf-3, ari-1.4, asps-1, B0205.9, B0432.8, bath-15, bath-19, bath-2, C08F8.3, C14B1.7, C16A11.3, C16C8.12, C17G10.1, C27D9.1, C30G12.6, C50B6.3, C50E3.5, cas-2, cbd-1, cdc-25.1, cec-10, ced-3, cey-2, cey-3,
cgh-1, chl-1, chs-1, clk-2, coh-4, cpb-3, cpg-1, cpg-4, cye-1, czw-1, D1044.6, deps-1, dgtr-1, dna-2, drp-1, duo-1, duo-3, egc-2, egg-2, egg-3, ego-1, elli-1, F25G6.9, F26G1.1, F31F6.2,
F33G12.3, F41G3.6, F45F2.10, F46B6.5, F54E12.2, F55A11.4, F55A12.5, F56C9.6, fbxa-206, gfat-2, gla-3, gld-3, glh-2, glh-3, glp-1, H04D03.2, H31G24.3, har-2, herd-1, heri-1, him-17, him-3, him-6, hira-1, hop-1,
hpo-40, hpr-17, hrde-1, hrpk-2, htp-3, icp-1, ifet-1, ima-1, ima-2, immt-2, ints-2, ints-7, inx-22, K05C4.4, K09D9.12, K09E3.7, K11H3.4, K11H3.8, K12D12.5, kca-1, klc-1, klp-19, lex-1, lotr-1, M01F1.8,
M116.5, mbtr-1, mct-5, memi-1, memi-2, memi-3, mex-1, mex-5, mip-1, mip-2, mre-11, msh-2, msh-6, mut-14, mut-7, nefr-1, nemp-1, nop-1, nos-1, npp-10, npp-14, npp-15, npp-9, nse-4, ntl-2.2,
oops-1, orc-1, pash-1, pgap-1, pid-5, plk-1, plk-3, pold-1, prg-1, puf-11, puf-3, puf-5, puf-8, R06C7.2, R07B7.2, R10H10.7, R119.1, rad-54.L, rcor-1, rev-3, rga-3, rme-2, rmh-1, rnp-8, rpap-2,
rpn-5, rtel-1, samp-1, sep-1, set-24, smc-6, snpc-1.2, snpc-4, spd-2, spd-5, sqv-5, such-1, sumv-1, sun-1, syp-5, T05F1.2, T07C4.3, T12C9.7, T21B10.3, T21B10.4, T22D1.5, T23H2.3, T24D1.2, T24D1.3, T26A5.2,
tbc-2, tbcd-1, tim-1, ubxn-6, ufd-3, usip-1, W03C9.2, W05F2.6, W06B4.1, wago-1, wago-4, wdr-5.3, wee-1.3, xnd-1, xpf-1, Y37H2A.12, Y43E12A.3, Y53C12A.11, Y57A10A.31, Y65A5A.2, ythc-2, zif-1, zim-3, ztf-20, zwl-1

Gene set: 5'-3' exonuclease activity (GO:0008409)
